Organism: Homo sapiens
Source: ChEA3, Enrichr query co-occurrence library
Content: the 300 genes that most often appear with the factor in gene lists submitted for enrichment analysis

Co-occurring genes (299):
FOS, EGR1, DUSP12, JUN, ATF3, BHLHE40, SGK1, KLF6, ZFP36, KLF2, FOSB, JUNB, CDKN1A, TXNIP, RHOB, MYC, DUSP6, RGS2, DDIT4, BTG2, NR4A1, GADD45B, THBS1, IER3, CCN1,
EMP1, NR4A2, CEBPB, ANXA1, PPP1R15A, PTGS2, NFKBIA, ID1, CCN2, MAFF, HOOK2, TNFAIP3, SOCS3, CEBPD, DUSP5, VEGFA, CXCL10, ERRFI1, DLEC1, GADD45A, ID2, NCOA3, ADM, FN1, TGFBI,
IRS2, ID3, EGR2, ADAMTS1, CCND1, PXDN, CD44, CITED2, MAFB, HMOX1, BCL6, FOSL2, IRF1, NFKBIZ, PHLDA1, LGALS3, VIM, SLC38A1, HBEGF, HSPB1, BTG1, NDRG1, IER2, DDR2, KLF9,
EPAS1, AURKB, KLF5, NFIL3, ZFP36L1, SERPINE1, TRIB1, PMAIP1, IFITM3, AHNAK, PLK2, ANXA2, GATD3, CYP1B1, GDF15, TINAGL1, CAV1, TSC22D3, AKAP12, IGFBP3, PLPP3, PLAUR, ETS2, CD55, S100A6,
MT2A, CXCL2, JUND, SELENOP, TIMP3, CSRNP1, NUPR1, GSN, CNTN1, CXXC1, CCL2, ETS1, SDC4, ICAM1, RND3, CXCR4, VSIG2, KLF10, THBD, TIPARP, LGALS1, PRNP, NR4A3, CSTB, S100A10,
CLU, CD9, COL1A1, GEM, C3, CCND2, EDN1, ITM2C, MCL1, SERPINB8, ZFP36L2, SPARC, GADD45G, SOX9, ANXA3, LONP1, TIMP1, EGR3, S100A4, CXCL12, GPX3, SMAD7, B2M, PDK4, VCAN,
SLC2A3, IFIT3, ABCA1, ISG20, TM4SF1, TGM2, IL6, SERPINE2, TOB1, DUSP4, GJA1, ADRB2, SLC7A11, STAT1, PXMP2, GBP2, MAF, SLC2A1, ATP1B1, PTGER4, INSIG1, RGCC, LMNA, SIK1, CD74,
MYOF, IFIT2, ALDH1A1, PRSS23, CNRIP1, BMP2, APOE, PRDM1, RUNX1, FTH1, NRP1, DCN, GPRC5A, CD36, SOCS2, CXCL8, TNFRSF12A, IGFBP4, NAMPT, GPNMB, PFKFB3, NIBAN1, LRIG1, PTP4A3, DPYSL2,
IGFBP5, JAG1, SOX4, FOSL1, PPARG, TENT5A, TGFBR3, HSPA5, POLR1G, LPL, IER5, SLC38A2, IL1B, NEDD9, DDIT3, SLC7A5, PCDHB16, TGFBR2, EPHA2, ISG15, TSC22D1, CA2, IGFBP6, EFNB2, MARCKS,
MLF2, ITGA6, HERPUD1, KCTD12, BASP1, CTSS, MGP, STC2, SMIM29, CTDSP2, PSAT1, SULF2, TUBA1A, PMEPA1, TIMP2, COL1A2, COL3A1, MXD1, TCF7L2, SEMA3C, TRIB3, SPRY2, AREG, MYADM, ANGPTL4,
LGALS3BP, HOOK1, CFH, AHR, ARRDC3, ARID5B, MRTFA, PLIN2, EFEMP1, HTRA1, FLNB, MGLL, ARL4C, IFITM1, GATA3, COL5A1, IFI30, TGIF1, BIRC3, RSAD2, FABP5P1, COL4A1, OSER1, H1-2, GRN,
ZBTB16, LPAR1, CXCL1, ENC1, LITAF, ACTA2, KRT18, HSPA1A, GLUL, S100A8, NFIB, HIF1A, CRISPLD2, IFRD1, SMAD3, NR3C1, LGALS13, IGFBP7, G0S2, MAP3K8, ALCAM, PIK3R1, CAVIN2, TNS3

Transcription factor: KLF4 (KLF transcription factor 4)
